TRMT2B (Homo sapiens): relations recorded in curated interaction databases

TRMT2B interacts with AARS2 (BioGRID) [PMID 34079125]; ABL1 (IntAct) [PMID 27229929]; AKT1 (BioGRID) [PMID 27229929]; CLPP (BioGRID) [PMID 32628020]; CS (BioGRID) [PMID 34079125]; ERCC1 (IntAct/BioGRID) [PMID 25416956]; EXD2 (BioGRID) [PMID 32877691]; FBLN5 (BioGRID) [PMID 33961781]; FHIP2B (IntAct) [PMID 34882091]; HSPD1 (IntAct/BioGRID) [PMID 28514442, 33961781]; LDLRAD1 (BioGRID) [PMID 33961781]; LMNB2 (BioGRID) [PMID 33961781]; LRPPRC (BioGRID) [PMID 32877691]; MRPL12 (IntAct/BioGRID) [PMID 28514442, 33961781]; NDUFS7 (IntAct/BioGRID) [PMID 28514442, 33961781]; NELL1 (IntAct/BioGRID) [PMID 28514442, 33961781]; OXLD1 (IntAct/BioGRID) [PMID 26186194, 28514442, 33961781]; PFDN5 (BioGRID) [PMID 33961781]; PLEKHA4 (BioGRID) [PMID 31091453]; PPTC7 (IntAct/BioGRID) [PMID 27499296, 28514442, 33961781]; PTPN11 (IntAct/BioGRID) [PMID 27229929]; RABGGTB (IntAct/BioGRID) [PMID 26186194, 28514442, 33961781]; RHOG (BioGRID) [PMID 31871319]; RNF181 (BioGRID) [PMID 33961781]; SCYL3 (BioGRID) [PMID 33961781].
TRMT2B interacts with SSBP1 (BioGRID) [PMID 32877691]; UQCRFS1 (BioGRID) [PMID 33961781]; VWC2L (BioGRID) [PMID 33961781].